Organism: Homo sapiens
Source: ChEA3 tissue library, all tissues
Content: genes co-expressed with the factor in samples of this tissue

Co-expressed genes (300):
TRAV36DV7 RPL41P1 ANP32CP RP11-488C13.1 BICRA RP11-501C14.9 ATF4P1 ATF4P2 RP11-267M23.6 RP11-158N24.1 SPMIP11 RP11-390F4.2 AC010677.5 TMSB4XP8 SLIRP-OT1 RP11-219G10.1 HOMEZ AC092610.12 MIMS3P TMEM170A CTC-458A3.1 ZNF431 RP11-151H2.3 METTL22 AC016142.1
AC104981.1 AL133335.1 PRSS40A AP4S1 RPL36AP51 PCDHB1 GLRX3 AC007283.4 AC007163.1 LRIG2 CTD-2090I13.3 AUTS2 RP11-331N16.1 AC066615.1 AC109829.2 DNAL1 RPL5P28 BCAS4 CHD7 AC055733.1 NOA1 BTF3P10 MCF2L2 AC243945.1 HSPE1
RP3-399J4.2 RPL7AP3 ZBTB8B AC010412.1 AC022405.1 NUP54 RAB30 FZD3 AL137860.1 TEX9 FAM221A ITPRIPL1 ZNF793 HDIP1 AP005901.1 AC108925.1 VANGL2 RP11-153M7.3 RP11-386I23.1 MIR9-1HG PRDM15 MRPL42 ZNF544 CFAP69 TCTN2
ZNF850 RP11-173A6.2 TSPAN6 SLC25A14P1 PFN4 FCRL3 STX8 ZNF486 FCRL2 C4orf36 INTU ZNF527 NUGGC L2HGDH RP11-15G8.1 G2E3 FAM161A ARHGAP42P4 FUT1 CTC-273B12.7 CBX5 CCDC150 NPAS3 ARID2 C2orf92
SEMA6A XXBAC-BCX105G6.12 RP11-624J6.2 OLA1P3 RP11-179H18.5 STRBP ZNF714 RP1-34L19.1 ZNF891 INPP5B HMGB1 TRIM24 ZNF724 CSPG4P12 ZNF197 SHISA9 RPS7P14 POU2F1 ZNF462 ZCCHC8 FKRP TCF23 LINC02210 ENAH ZNF121
GLB1L3 ZIC5 CNR2 XRCC2 MORF4L1 NEK5 AC012454.4 ORC4 PRDM5 AC006026.1 RPL5P11 SLC16A1 PTBP2 HNRNPDL IL9RP3 RPL36AP13 ZNF101 MMS22L CA14 ANKRD36BP2 ZNF621 ASB3 ZNF519 ABI2 ZFP42
AC008914.1 HCAR1 CEP135 LRRN1 EIF4E RP11-522B15.1 MBD5 IFT22 AC008810.1 AL135745.1 AC110926.4 GEN1 ZNF124 NASP ERCC4 PRPSAP2 TSLIG1 KCNG4 SFXN2 ARHGAP28 MOK ALG11 MORN3 AC097713.5 NAA15
COX18 ZNF195 ATRX VASH2 TIA1 WDR76 PDE6A HINFP NDUFB5P1 RP11-586D19.1 FUBP1 FBXW10 CCNB3P1 RPL5P6 CA5A PSIP1 PCDHA4 RP4-701O16.5 RBBP4 MCM8 CAND1 CIBAR1P2 AC156455.2 CFAP92 FGF13
RP11-597G23.1 GPR82 RPL5P35 CDKL5 AS3MT TMPO CCR4 RP11-382A20.3 ZNF43 HTN1 ZNF320 CRIPTO3 GINS4 GPBP1 MIR1915HG NAP1L1 H2AZ1 ADNP RPGRIP1L NCMAP C2orf81 SENP1 EFCAB6 FAM111B IGKJ3
HNRNPA1 PVRIG TET1 PASK FLVCR1 DRAXIN CENPK RP11-455G16.1 ZNF674 AC091304.1 CTD-2031P19.4 RPL41P5 BMPR1A GULP1 ZNF814 TUBD1 ZNF738 FCF1P6 XPO1 RPL12P8 DNMT3A TMEM213 SUZ12P1 RP11-313J2.1 VRTN
RND2 RP11-10O17.1 CYP27C1 GTF2H2C ZNF532 SRSF3 RBBP6 SRP9 PDE4C ZKSCAN3 SLITRK5 INGX ALDH7A1 ZNF8 ZSWIM7 OR7E94P NXNL2 GRM6 ZBTB8A RP11-170M17.2 NLGN4X POLN RCN2 PTCHD1 ATAD5
FABP5 AL590235.1 ZNHIT3 ZIC3 SEMA4F KIF9 TOR1AIP2 WNK3 TRA2B MTF2 RP11-91K8.4 SNRPD1 SOX2 IREB2 ZNF594 SALL2 RPL5P34 UPF3A AC016712.1 FRG1HP SRGAP3 C1GALT1 METTL2B RABL2B AC008072.1

Transcription factor: E2F5 (E2F transcription factor 5)
